Cockayne syndrome
Homo sapiens, Human Protein Atlas

Genes (6):
ERCC2 ERCC3 ERCC4 ERCC5 ERCC6 ERCC8
